# G protein-coupled receptor binding

Organism: Caenorhabditis elegans
Source: Gene Ontology annotations
Aspect: molecular function
Evidence codes: IBA biological aspect of ancestor; IEA electronic annotation; IPI physical interaction

Binding to a G protein-coupled receptor.

Genes annotated directly (5):
- arr-1 (Beta-arrestin arr-1): enables, IBA
- capa-1 (LYMARV-amide): enables, IPI with nmur-2 PMID:19133232
- gpa-12 (Guanine nucleotide-binding protein alpha-12 subunit): enables, IEA
- grk-2 (G protein-coupled receptor kinase 2): enables, IBA
- rhgf-1 (Guanine nucleotide exchange factor): enables, IBA

Further genes annotated to more specific terms (29):
gpa-1 bbs-1 flp-7 flp-1 flp-9 mig-5 lin-44 flp-21 nlp-29 flp-18 mom-2 ptc-1 cwn-1 cam-1 nlp-12 ptc-3 flp-13 flp-11 F29A7.4 gpa-3 flp-22 cwn-2 nlp-40 odr-3 egl-20
dsh-1 tsp-17 dsh-2 lury-1

Identifier: GO:0001664
Synonyms: G protein coupled receptor binding; G-protein coupled receptor binding
Parent terms: is a signaling receptor binding
Child terms with annotated genes: frizzled binding (9); smoothened binding (3); cannabinoid receptor binding (1); olfactory receptor binding (3); dopamine receptor binding (2); neuropeptide receptor binding (12)
